congenital leptin deficiency
Homo sapiens, DISEASES (Jensen lab), knowledge channel; confidence from 1 to 5

A syndrome characterized by severe early-onset obesity, hyperphagia, hypogonadotropic hypogonadism, and neuroendocrine and metabolic dysfunction that has material basis in homozygous or compound heterozygous mutation in LEP on chromosome 7q32.1.

Identifier: DOID:0111334
Synonyms: LEPD; leptin deficiency; leptin deficiency or dysfunction; leptin dysfunction; nonsyndromic morbid obesity 1; obesity due to congenital leptin deficiency
Parent terms: is a autosomal recessive disease; is a physical disorder; is a morbid obesity; is a syndrome; is a inherited metabolic disorder

Genes annotated directly (1):
- LEP (leptin): confidence 5, MedlinePlus
